# resistance to chemicals: decreased (colistin)

Organism: Saccharomyces cerevisiae S288C
Source: Saccharomyces Genome Database phenotype annotations

Genes whose perturbation gives this phenotype (19):
- ARO2 (bifunctional chorismate synthase/riboflavin reductase): null, systematic mutation set PMID:23378416
- BST1 (Bst1p): null, systematic mutation set PMID:23378416
- BUB3 (Bub3p): null, systematic mutation set PMID:23378416
- BUD13 (Bud13p): null, systematic mutation set PMID:23378416
- CSG2 (mannosylinositol phosphorylceramide synthase regulatory subunit): null, systematic mutation set PMID:23378416
- DAL81 (Dal81p): null, systematic mutation set PMID:23378416
- ELM1 (serine/threonine protein kinase ELM1): null, systematic mutation set PMID:23378416
- GCR2 (Gcr2p): null, systematic mutation set PMID:23378416
- RTF1 (RNA polymerase-associated protein): null, systematic mutation set PMID:23378416
- SUR1 (mannosylinositol phosphorylceramide synthase catalytic subunit SUR1): null, systematic mutation set PMID:23378416
- TAT1 (amino acid transporter TAT1): null, systematic mutation set PMID:23378416
- TRP2 (anthranilate synthase TRP2): null, systematic mutation set PMID:23378416
- TRP3 (bifunctional anthranilate synthase/indole-3-glycerol-phosphate synthase): null, systematic mutation set PMID:23378416
- UBP3 (mRNA-binding ubiquitin-specific protease UBP3): null, systematic mutation set PMID:23378416
- VPS1 (dynamin-like GTPase VPS1): null, systematic mutation set PMID:23378416
- VPS74 (Vps74p): null, systematic mutation set PMID:23378416
- YDR008C: null, systematic mutation set PMID:23378416
- YOR200W: null, systematic mutation set PMID:23378416
- YPK1 (serine/threonine protein kinase YPK1): null, systematic mutation set PMID:23378416

Parent terms: is a resistance to chemicals: decreased
